Organism: Mus musculus
Source: miEAA, miRTarBase mature

microRNAs (1):
- mmu-miR-340-5p

microRNA set: Stk24
